Gene set: microtubule bundle formation (GO:0001578)
Species: Danio rerio
Database: FishEnrichr library GO Biological Process 2018
Set type: genes annotated to a Gene Ontology biological process

Genes (21):
spast, drc4, rsph9, ccdc40, cep41, ttll3, stk36, tbc1d32, rp1, rp1l1a, mtcl3a, spag16, dnaaf1, ttll6, nav1b, cfap206, tppp3, mtcl1, tppp2, rp1l1b, dzip1
